Gene list: Charcot-Marie-Tooth disease axonal type 2F(DOID:0110163)
Species: Caenorhabditis elegans
Database: WormEnrichr library Human Diseases from WormBase 2018
Set type: genes linked to a human disease

Genes (10):
- hsp-16.1 (Heat shock protein Hsp-16.1/Hsp-16.11)
- hsp-16.41 (Heat shock protein Hsp-16.41)
- hsp-16.11 (Heat shock protein Hsp-16.1/Hsp-16.11)
- hsp-16.49 (Heat shock protein Hsp-16.48/Hsp-16.49)
- hsp-16.20 (SHSP domain-containing protein)
- hsp-16.21 (SHSP domain-containing protein)
- hsp-16.48 (Heat shock protein Hsp-16.48/Hsp-16.49)
- sip-1 (Stress-induced protein 1)
- hsp-17 (SHSP domain-containing protein)
- hsp-16.2 (Heat shock protein hsp-16.2;SHSP domain-containing protein)
